# Ro 22-3245

Organism: Homo sapiens
Source: Probes & Drugs

Targets (16):
- GABRP (gamma-aminobutyric acid type A receptor subunit pi): biochemical pActivity 8.66
- GABRA2 (gamma-aminobutyric acid type A receptor subunit alpha2): biochemical pActivity 8.66
- GABRA4 (gamma-aminobutyric acid type A receptor subunit alpha4): biochemical pActivity 8.66
- GABRA6 (gamma-aminobutyric acid type A receptor subunit alpha6): biochemical pActivity 8.66
- GABRB2 (gamma-aminobutyric acid type A receptor subunit beta2): biochemical pActivity 8.66
- GABRD (gamma-aminobutyric acid type A receptor subunit delta): biochemical pActivity 8.66
- GABRB1 (gamma-aminobutyric acid type A receptor subunit beta1): biochemical pActivity 8.66
- GABRB3 (gamma-aminobutyric acid type A receptor subunit beta3): biochemical pActivity 8.66
- GABRG3 (gamma-aminobutyric acid type A receptor subunit gamma3): biochemical pActivity 8.66
- GABRA1 (gamma-aminobutyric acid type A receptor subunit alpha1): biochemical pActivity 8.66
- GABRG2 (gamma-aminobutyric acid type A receptor subunit gamma2): biochemical pActivity 8.66
- GABRQ (gamma-aminobutyric acid type A receptor subunit theta): biochemical pActivity 8.66
- GABRA3 (gamma-aminobutyric acid type A receptor subunit alpha3): biochemical pActivity 8.66
- GABRG1 (gamma-aminobutyric acid type A receptor subunit gamma1): biochemical pActivity 8.66
- GABRE (gamma-aminobutyric acid type A receptor subunit epsilon): biochemical pActivity 8.66
- GABRA5 (gamma-aminobutyric acid type A receptor subunit alpha5): biochemical pActivity 8.66
